# APOC4-APOC2

Organism: Homo sapiens
Source: miEAA, NPInter mature

microRNAs (3):
hsa-miR-296-3p, hsa-miR-3139, hsa-miR-335-3p
